leukotriene B4 metabolic process
Rattus norvegicus, Gene Ontology annotations

The chemical reactions and pathways involving leukotriene B4, a leukotriene composed of (6Z,8E,10E,14Z)-eicosatetraenoic acid having (5S)- and (12R)-hydroxy substituents.

Identifier: GO:0036102
Synonyms: LTB4 metabolism
Parent terms: is a long-chain fatty acid metabolic process; is a leukotriene metabolic process; is a fatty acid derivative metabolic process
Child terms with annotated genes: leukotriene B4 catabolic process (4)
Aspect: biological process
Evidence codes: IBA biological aspect of ancestor; IDA direct assay; ISO sequence orthology; ISS sequence or structural similarity

Genes annotated directly (2):
- Cyp4f18 (cytochrome P450, family 4, subfamily f, polypeptide 18): involved in, ISS; ISO
- Ptgr1 (prostaglandin reductase 1): involved in, IDA PMID:9667737; ISS; IBA; ISO

Further genes annotated to more specific terms (3):
- Cyp4f40 (cytochrome P450, family 4, subfamily f, polypeptide 40)
- Cyp4f4 (cytochrome P450, family 4, subfamily f, polypeptide 4)
- Cyp4f1 (cytochrome P450, family 4, subfamily f, polypeptide 1)
